Organism: Xenopus laevis
Source: Gene Ontology annotations
Aspect: cellular component
Evidence codes: ISS sequence or structural similarity

Genes annotated directly (1):
- cdk14.L: part of, ISS

GO term: cytoplasmic cyclin-dependent protein kinase holoenzyme complex
Cyclin-dependent protein kinase (CDK) complex found in the cytoplasm.
Identifier: GO:0000308
Parent terms: is a cyclin-dependent protein kinase holoenzyme complex; part of cytoplasm
